Relations of Homo sapiens COPZ2 in MSigDB transcription factor motif sets, through Pathway Commons

COPZ2 has its expression controlled by AR; MEIS1.